Organism: Homo sapiens
Source: miEAA, TransmiR Transcription factors precursor

microRNAs (6):
hsa-mir-10396a hsa-mir-12136 hsa-mir-3648-2 hsa-mir-3666 hsa-mir-4485 hsa-mir-6794

microRNA set: SPDEF
